Organism: Mus musculus
Source: miEAA, miRBase Seed family mature

microRNAs (1):
mmu-miR-675-3p

microRNA set: UGUAUGC
